Organism: Homo sapiens
Source: miEAA, GO Annotations indirect mature

microRNAs (178):
hsa-let-7a-5p, hsa-miR-106a-3p, hsa-miR-106a-5p, hsa-miR-106b-5p, hsa-miR-1184, hsa-miR-1205, hsa-miR-1207-5p, hsa-miR-1257, hsa-miR-125b-2-3p, hsa-miR-1262, hsa-miR-1271-5p, hsa-miR-1296-3p, hsa-miR-1299, hsa-miR-1301-3p, hsa-miR-130a-5p, hsa-miR-1321, hsa-miR-133a-3p, hsa-miR-145-5p, hsa-miR-1468-3p, hsa-miR-149-3p, hsa-miR-154-5p, hsa-miR-155-5p, hsa-miR-17-3p, hsa-miR-17-5p, hsa-miR-182-5p,
hsa-miR-1825, hsa-miR-1827, hsa-miR-1909-3p, hsa-miR-1910-3p, hsa-miR-193b-3p, hsa-miR-199a-5p, hsa-miR-199b-5p, hsa-miR-200b-3p, hsa-miR-200c-3p, hsa-miR-203b-3p, hsa-miR-20a-5p, hsa-miR-20b-5p, hsa-miR-21-5p, hsa-miR-23a-3p, hsa-miR-23b-3p, hsa-miR-23c, hsa-miR-24-3p, hsa-miR-2467-3p, hsa-miR-26b-5p, hsa-miR-297, hsa-miR-30a-3p, hsa-miR-30d-3p, hsa-miR-30e-3p, hsa-miR-31-5p, hsa-miR-3144-5p,
hsa-miR-3158-5p, hsa-miR-3173-3p, hsa-miR-3191-3p, hsa-miR-32-5p, hsa-miR-3202, hsa-miR-320a-3p, hsa-miR-335-5p, hsa-miR-34a-5p, hsa-miR-34c-5p, hsa-miR-3609, hsa-miR-3612, hsa-miR-3660, hsa-miR-3668, hsa-miR-3688-5p, hsa-miR-371a-3p, hsa-miR-375-3p, hsa-miR-377-3p, hsa-miR-3908, hsa-miR-3912-5p, hsa-miR-3915, hsa-miR-3924, hsa-miR-3928-3p, hsa-miR-3942-5p, hsa-miR-425-3p, hsa-miR-4257,
hsa-miR-4265, hsa-miR-4266, hsa-miR-4271, hsa-miR-4281, hsa-miR-429, hsa-miR-4296, hsa-miR-4322, hsa-miR-4330, hsa-miR-4455, hsa-miR-4464, hsa-miR-4474-3p, hsa-miR-4476, hsa-miR-4499, hsa-miR-449a, hsa-miR-449b-5p, hsa-miR-4514, hsa-miR-4526, hsa-miR-4533, hsa-miR-4652-5p, hsa-miR-4660, hsa-miR-4692, hsa-miR-4695-5p, hsa-miR-4701-3p, hsa-miR-4703-5p, hsa-miR-4725-3p,
hsa-miR-4725-5p, hsa-miR-4728-5p, hsa-miR-4731-3p, hsa-miR-4732-3p, hsa-miR-4739, hsa-miR-4747-5p, hsa-miR-4748, hsa-miR-4756-5p, hsa-miR-4763-3p, hsa-miR-4766-3p, hsa-miR-4779, hsa-miR-4790-3p, hsa-miR-4796-3p, hsa-miR-4801, hsa-miR-484, hsa-miR-491-5p, hsa-miR-499b-5p, hsa-miR-501-3p, hsa-miR-502-3p, hsa-miR-5047, hsa-miR-5093, hsa-miR-518f-3p, hsa-miR-5195-3p, hsa-miR-5196-5p, hsa-miR-5197-5p,
hsa-miR-519d-3p, hsa-miR-526b-3p, hsa-miR-548ah-5p, hsa-miR-548aj-5p, hsa-miR-548au-3p, hsa-miR-548aw, hsa-miR-548e-5p, hsa-miR-548f-5p, hsa-miR-548g-5p, hsa-miR-548x-5p, hsa-miR-567, hsa-miR-5697, hsa-miR-5700, hsa-miR-6124, hsa-miR-6128, hsa-miR-622, hsa-miR-632, hsa-miR-644a, hsa-miR-650, hsa-miR-6510-5p, hsa-miR-6511a-5p, hsa-miR-665, hsa-miR-6721-5p, hsa-miR-6722-3p, hsa-miR-6736-5p,
hsa-miR-6771-5p, hsa-miR-6780b-5p, hsa-miR-6783-5p, hsa-miR-6785-5p, hsa-miR-6804-5p, hsa-miR-6806-5p, hsa-miR-6808-5p, hsa-miR-6809-5p, hsa-miR-6810-5p, hsa-miR-6815-3p, hsa-miR-6847-5p, hsa-miR-6876-5p, hsa-miR-6883-5p, hsa-miR-6891-5p, hsa-miR-6893-5p, hsa-miR-766-5p, hsa-miR-7852-3p, hsa-miR-7973, hsa-miR-8084, hsa-miR-873-3p, hsa-miR-875-3p, hsa-miR-888-3p, hsa-miR-891a-3p, hsa-miR-92a-3p, hsa-miR-92b-3p,
hsa-miR-93-5p, hsa-miR-940, hsa-miR-96-5p

microRNA set: cellular oxidant detoxification (GO:0098869)
